Motor polyneuropathy
Homo sapiens, Human Phenotype Ontology gene annotations

Identifier: HP:0007178
Synonyms: Peripheral motor neuropathy
Parent terms: is a Peripheral neuropathy
Child terms with annotated genes: Demyelinating motor neuropathy (8)

Genes with this phenotype in their diseases (27):
- GNPTAB (N-acetylglucosamine-1-phosphate transferase subunits alpha and beta): mucolipidosis type III, alpha/beta (OMIM:252600, 1/1)
- ARHGAP19 (Rho GTPase activating protein 19): Charcot-Marie-Tooth disease type 2KK (OMIM:621466, 2/2)
- CPOX (coproporphyrinogen oxidase): Hereditary coproporphyria (ORPHA:79273, occasional)
- ITPR3 (inositol 1,4,5-trisphosphate receptor type 3): immunodeficiency 133 (OMIM:621254, 1/1)
- ALDH18A1 (aldehyde dehydrogenase 18 family member A1): Autosomal dominant spastic paraplegia type 9B (ORPHA:447757, frequent); hereditary spastic paraplegia 9A (OMIM:601162, 3/4)
- PRPS1 (phosphoribosyl pyrophosphate synthetase 1): Severe phosphoribosylpyrophosphate synthetase superactivity (ORPHA:411543, occasional)
- SPG11 (SPG11 vesicle trafficking associated, spatacsin): Autosomal recessive spastic paraplegia type 11 (ORPHA:2822, very frequent); hereditary spastic paraplegia 11 (OMIM:604360)
- TRPV4 (transient receptor potential cation channel subfamily V member 4): scapuloperoneal spinal muscular atrophy, autosomal dominant (OMIM:181405)
- MPV17 (mitochondrial inner membrane protein MPV17): mitochondrial DNA depletion syndrome 6 (hepatocerebral type) (OMIM:256810, 1/4)
- HMBS (hydroxymethylbilane synthase): Acute intermittent porphyria (ORPHA:79276, occasional)
- LYST (lysosomal trafficking regulator): Chédiak-Higashi syndrome (ORPHA:167, occasional)
- PPOX (protoporphyrinogen oxidase): Variegate porphyria (ORPHA:79473, frequent)
- CTDP1 (CTD phosphatase 1): congenital cataracts-facial dysmorphism-neuropathy syndrome (OMIM:604168)
- AIFM1 (apoptosis inducing factor mitochondria associated 1): severe X-linked mitochondrial encephalomyopathy (OMIM:300816, 1/2)
- HINT1 (histidine triad nucleotide binding protein 1): Autosomal recessive axonal neuropathy with neuromyotonia (ORPHA:324442, frequent)
- BSCL2 (BSCL2 lipid droplet biogenesis associated, seipin): Distal hereditary motor neuropathy type 5 (ORPHA:139536, frequent)
- FLVCR1 (FLVCR choline and heme transporter 1): neurodevelopmental disorder with microcephaly, absent speech, and hypotonia (OMIM:621060, 6/23)
- SLC12A6 (solute carrier family 12 member 6): agenesis of the corpus callosum with peripheral neuropathy (OMIM:218000)
- ALAD (aminolevulinate dehydratase): Porphyria due to ALA dehydratase deficiency (ORPHA:100924, occasional)
- SCO2 (synthesis of cytochrome C oxidase 2): Autosomal recessive axonal Charcot-Marie-Tooth disease due to copper metabolism defect (ORPHA:521411, frequent)
- UBA1 (ubiquitin like modifier activating enzyme 1): Infantile-onset X-linked spinal muscular atrophy (ORPHA:1145, occasional)
- TFG (trafficking from ER to golgi regulator): Autosomal recessive spastic paraplegia type 57 (ORPHA:431329, very frequent)
- GARS1 (glycyl-tRNA synthetase 1): Distal hereditary motor neuropathy type 5 (ORPHA:139536, frequent)
- REEP1 (receptor accessory protein 1): Distal hereditary motor neuropathy type 5 (ORPHA:139536, frequent)
- CPSF3 (cleavage and polyadenylation specific factor 3): neurodevelopmental disorder with microcephaly, hypotonia, nystagmus, and seizures (OMIM:619876, 2/8)
- ARL6IP1 (ARL6 interacting reticulophagy regulator 1): hereditary spastic paraplegia 61 (OMIM:615685, 2/2); Autosomal recessive spastic paraplegia type 61 (ORPHA:401780, frequent)
- SYNE1 (spectrin repeat containing nuclear envelope protein 1): Autosomal recessive ataxia, Beauce type (ORPHA:88644, very rare)

Further genes annotated to more specific terms (6):
GJC2, NDC1, NEFL, RNASEH1, SELENOI, SPTBN4
